Organism: Homo sapiens
Source: ChEA3 tissue library, colon
Content: genes co-expressed with the factor in samples of this tissue

Co-expressed genes (300):
CTD-2311M21.2, SCAND2P, CSPG4P12, GOLGA8R, C2orf92, USP49, ZNF546, FRRS1L, SLC13A4, CA5B, TCTN2, WTIP, AC156455.2, KCNB1, ZNF891, ZNF765, IFT38, SLC4A5, RP11-646I6.3, CEP43, PKD1L2, TEX9, RILPL1, ZNF280D, LINC02210,
KAT7, OLA1P3, RP5-1063M23.3, ZNF527, ZNF19, RP11-586D19.1, RP11-124L9.2, ZNF419, HOMER2, ASB3, ZNF670-ZNF695, CCDC180, POU5F2, FAM228B, ZNF8, RSKR, AL023806.1, SSTR2, TCF23, NKAP, PGBD4, ZNF788P, LRCH3, DZANK1, FAM153CP,
ZNF333, SLC47A1, TPTEP1, CTD-2554C21.2, AGO3, ZNF519, ARSG, TTC34, LRRC74B, ZNF383, MCF2L2, INTU, ZNF431, MTO1, TOGARAM2, DENND2C, HNRNPA1P54, RP11-226E21.4, TCTN1, NRDE2, FAM227A, NPFFR1, RP11-453N18.1, GTF2IP7, KIF6,
FAM153B, LLNLF-187D8.1, KLRD1, ZNF445, C12orf60, ZNF26, ADGRD2, XRCC2, STK33, ZNF611, PCDHGA8, CEP89, C12orf76, SCART1, TPTE2P2, KCNC4, LRP2BP, CYB5R5, GLB1L3, NOS2P3, ZFP14, CCDC30, SMAD2, CECR7, CARD14,
CLN5, RP1-274L7.4, CFAP70, ABRAXAS1, UNC80, TRIM73, STRC, DNAAF1, DRC8, KIAA2012, NANOG, SCLY, ICA1L, CACNA1A, CCDC125, LIN28A, DDHD1, HELB, YWHAQP5, ZNF674, ZSCAN30, RP11-381O7.3, MORN3, KCNA7, RPAP2,
C2orf81, ZNF562, TTC7B, SZT2, CHST12, GVQW1, SFXN2, TMEM212, SLC27A1, CFAP92, TRIM72, ZNF225, ORC4, SVOP, LASP1NB, CYP17A1, ZNF385C, ZNF675, ANKLE1, ZNF667, ZDHHC15, MPV17L, KCNG4, PDE11A, FAM221A,
AC007040.11, DNAL1, TIGD1, RPAIN, FAM241A, TMEM116, ZNF382, CCDC122, KIR3DX1, SRD5A1, ADAM32, SLC35E3, CFAP107, TRIM41, CFAP221, FBXO24, ZC3H6, TSPAN10, KYNU, ADCY2, MTRFR, HTN1, PKD2L2, RP11-169L17.3, ARIH1,
TMC2, NME7, ZNF969P, CIMIP5, AC002429.5, TYW5, SHISAL2A, ODF2L, ZBTB8B, MOBP, CFAP251, SCD5, ZNF37BP, ZNF442, RP5-1000K24.2, ATXN3, EFCAB6, SRARP, SAG, RPS6KA5, ZNF483, ZNF470, ZNF714, WHAMMP3, CYP1A2,
FBXO48, ACBD7, GALR1, CFAP74, PDZD7, AC000367.1, CYP4F8, MLANA, MPPED2, MORC4, ZNF571, PPP2R2B, ZNF268, FER1L5, ZNF554, CTD-2206N4.4, XKR5, WDPCP, PLEKHD1, CORIN, SLC16A10, IGFL4, MAS1, MIPOL1, SFTPB,
WDR31, AC110926.4, FAM86B3P, RP11-307A17.2, LRIG2, PINLYP, GADL1, SEC14L6, SLC27A5, RP11-9J18.1, LTO1, ACOXL, CYSLTR1, CCDC144CP, ZNF621, CCDC144A, FRK, LDHAL6CP, ABCB9, SRGAP3, PLEKHA5, CCDC157, ZNF493, PUS7L, HYPK,
DLEU1, ZNF843, FGF13, RP11-10O17.1, PCDHA4, MDM4, SLITRK5, CTCFL, ZNF713, ZNF774, AC008072.1, SLFN12L, LINC00680, PXYLP1, PIAS2, TERB1, OR7D2, INSL6, GYG2P1, RP11-177B4.1, ANKRD62, ZNF7, MYCBPAP, XKR4, RP11-454P7.3,
CPAMD8, PDZD9, MMS22L, S100PBP, PCDHA9, RP11-99A14.1, RP11-386I23.1, EYS, CA14, FPGT-TNNI3K, PCNX2, KIAA1328, OPRM1, ZNF814, SCRG1, MACROD2, RBM22P2, ZNF605, IMPG2, CRX, ZNF766, SLC25A45, FTO, CCDC200, TRMT9B

Transcription factor: L3MBTL1 (L3MBTL histone methyl-lysine binding protein 1)
